lipid metabolic process
Candidozyma auris, Gene Ontology annotations

The chemical reactions and pathways involving lipids, compounds soluble in an organic solvent but not, or sparingly, in an aqueous solvent. Includes fatty acids; neutral fats, other fatty-acid esters, and soaps; long-chain (fatty) alcohols and waxes; sphingoids and other long-chain bases; glycolipids, phospholipids and sphingolipids; and carotenes, polyprenols, sterols, terpenes and other isoprenoids.

Identifier: GO:0006629
Synonyms: lipid metabolism
Parent terms: is a primary metabolic process
Child terms with annotated genes: fatty acid metabolic process (30); neutral lipid metabolic process (2); phospholipid metabolic process (65); sphingolipid metabolic process (7); isoprenoid metabolic process (16); steroid metabolic process (10); lipid biosynthetic process (98); lipid catabolic process (30); lipid modification (8); glycerolipid metabolic process (39); liposaccharide metabolic process (21)
Aspect: biological process
Evidence codes: IEA electronic annotation

Genes annotated directly: acts upstream of or within, IEA (48):
B9J08_002798, B9J08_003019, B9J08_004858, CJI97_000133, CJI97_003042, B9J08_004938, B9J08_002433, CJI97_001315, CJI97_005462, B9J08_004011, CJI97_004212, B9J08_004590, B9J08_003873, CJI97_001490, CJI97_003945, B9J08_005179, CJI97_001542, B9J08_001064, B9J08_005054, B9J08_000787, B9J08_002971, CJI97_004862, B9J08_003753, B9J08_000691, CJI97_001977,
CJI97_004461, B9J08_005379, CJI97_005022, B9J08_004398, CJI97_002853, CJI97_004594, B9J08_001759, CJI97_004012, B9J08_004149, B9J08_004962, CJI97_005263, CJI97_005046, CJI97_000788, B9J08_000576, CJI97_005138, B9J08_001284, CJI97_000692, CJI97_000578, CJI97_003685, B9J08_000128, B9J08_001116, B9J08_003612, CJI97_003090

Further genes annotated to more specific terms (140):
B9J08_000261, B9J08_000474, B9J08_000696, B9J08_000920, B9J08_000949, B9J08_001018, B9J08_001036, B9J08_001039, B9J08_001266, B9J08_001267, B9J08_001296, B9J08_001421, B9J08_001422, B9J08_001465, B9J08_001553, B9J08_001576, B9J08_001740, B9J08_001741, B9J08_001798, B9J08_001821, B9J08_001847, B9J08_002101, B9J08_002181, B9J08_002264, B9J08_002308,
B9J08_002358, B9J08_002377, B9J08_002420, B9J08_002536, B9J08_002762, B9J08_002814, B9J08_003026, B9J08_003032, B9J08_003111, B9J08_003240, B9J08_003486, B9J08_003621, B9J08_003625, B9J08_003628, B9J08_003765, B9J08_003885, B9J08_003959, B9J08_003971, B9J08_004004, B9J08_004010, B9J08_004111, B9J08_004156, B9J08_004172, B9J08_004173, B9J08_004175,
B9J08_004176, B9J08_004177, B9J08_004182, B9J08_004295, B9J08_004500, B9J08_004587, B9J08_004734, B9J08_005007, B9J08_005224, B9J08_005230, B9J08_005295, B9J08_005309, B9J08_005527, CJI97_000367, CJI97_000505, CJI97_000624, CJI97_000697, CJI97_000738, CJI97_000894, CJI97_000938, CJI97_001038, CJI97_001056, CJI97_001182, CJI97_001183, CJI97_001193,
CJI97_001207, CJI97_001309, CJI97_001339, CJI97_001340, CJI97_001601, CJI97_001757, CJI97_001807, CJI97_001903, CJI97_001922, CJI97_001925, CJI97_001964, CJI97_002081, CJI97_002109, CJI97_002401, CJI97_002402, CJI97_002420, CJI97_002459, CJI97_002482, CJI97_002506, CJI97_002817, CJI97_002870, CJI97_002992, CJI97_003197, CJI97_003299, CJI97_003315,
CJI97_003441, CJI97_003560, CJI97_003694, CJI97_003698, CJI97_003701, CJI97_003811, CJI97_003978, CJI97_004013, CJI97_004063, CJI97_004139, CJI97_004174, CJI97_004220, CJI97_004236, CJI97_004237, CJI97_004239, CJI97_004240, CJI97_004241, CJI97_004291, CJI97_004358, CJI97_004393, CJI97_004640, CJI97_004718, CJI97_004865, CJI97_004952, CJI97_005027,
CJI97_005116, CJI97_005230, CJI97_005306, CJI97_005379, CJI97_005393, CJI97_005404, CJI97_005423, CJI97_005606, CJI97_005608, ERG12, ERG25, ERG3, ERG4, ERG6, HMG1
